Organism: Caenorhabditis elegans
Source: WormBase anatomy annotations

Genes expressed here (1):
- lin-12 (lin-12/Notch intracellular domain): WBPaper00002277

Structure: Z1.ppaaa
post-embryonic cell of pedigree Z1.ppaaa
Identifier: WBbt:0007630
Parent terms: is a post-embryonic cell
